Relations of Homo sapiens ZNF277 in curated interaction databases, through Pathway Commons

ZNF277 interacts with ACOT2 (IntAct/BioGRID) [PMID 17353931]; CDCA8 (IntAct/BioGRID) [PMID 32296183]; COIL (IntAct/BioGRID/HPRD) [PMID 16713569, 25416956, 32296183]; DDB1 (IntAct/BioGRID) [PMID 20211142]; DDRGK1 (BioGRID) [PMID 32807901]; DEFA5 (IntAct/BioGRID) [PMID 28514442, 33961781]; ESR1 (IntAct/BioGRID) [PMID 31527615]; EZH2 (BioGRID) [PMID 30779601]; GNGT1 (IntAct/BioGRID) [PMID 25416956, 31515488, 32296183]; GPRC5C (IntAct) [PMID 17353931]; HNF4A (BIND) [PMID 14988562]; MAP2K1 (IntAct/BioGRID) [PMID 26496610]; MBD3 (BioGRID) [PMID 25416956]; NUTM1 (BioGRID) [PMID 25416956, 32296183]; OGT (BioGRID) [PMID 32994395]; PDCD2 (BioGRID) [PMID 33961781]; PRKN (BioGRID) [PMID 35256949, 35509820]; RNF123 (IntAct/BioGRID) [PMID 26186194, 28514442, 33961781]; RPP14 (IntAct/BioGRID) [PMID 32296183]; RPS2 (IntAct/BioGRID) [PMID 26186194, 28514442, 33961781]; STX19 (IntAct/BioGRID) [PMID 26186194, 28514442, 33961781]; TRIM25 (BioGRID) [PMID 29117863]; UBE2T (IntAct/BioGRID) [PMID 26186194, 28514442, 33961781]; ZBTB7B (IntAct/BioGRID) [PMID 20211142]; ZNF768 (IntAct/BioGRID) [PMID 20211142].